Phenylketonuria
Homo sapiens, Enrichr library Jensen DISEASES

Set type: genes associated with a disease
Resource: http://diseases.jensenlab.org/

Genes (17):
ACADM, PAH, ACADL, NIPSNAP1, SLC25A13, GCH1, NCMAP, SNHG1, GALT, SPR, MMD, SLC6A18, CACNA1A, PUS7, TRUB1, PCBD1, SNORD37
